Organism: Mus musculus
Source: Alliance of Genome Resources curated wild-type expression
Aspect: anatomical structure

Genes expressed here (2):
- Sox9 (SRY (sex determining region Y)-box 9): (TS21, RNA in situ) PMID:20034107
- Rara (retinoic acid receptor, alpha): (TS21, RNA in situ) PMID:10842077

Structure: hindlimb digit 1 metatarsus pre-cartilage condensation
Identifier: EMAPA:17725
Parent terms: is a metatarsus pre-cartilage condensation; part of hindlimb digit 1 mesenchyme
